Glutamate Mediated Neurotoxicity
Homo sapiens, Enrichr library Elsevier Pathway Collection

Set type: genes taking part in a curated pathway
Resource: http://www.transgene.ru/disease-pathways/

Genes (14):
- AKT1 (AKT serine/threonine kinase 1)
- BAD (BCL2 associated agonist of cell death)
- BAX (BCL2 associated X, apoptosis regulator)
- CAMK2A (calcium/calmodulin dependent protein kinase II alpha)
- CEBPB (CCAAT enhancer binding protein beta)
- GRIA1 (glutamate ionotropic receptor AMPA type subunit 1)
- GRIA2 (glutamate ionotropic receptor AMPA type subunit 2)
- GRIA4 (glutamate ionotropic receptor AMPA type subunit 4)
- GRIK3 (glutamate ionotropic receptor kainate type subunit 3)
- NFKBIA (NFKB inhibitor alpha)
- NOS2 (nitric oxide synthase 2)
- PDPK1 (3-phosphoinositide dependent protein kinase 1)
- SOD2 (superoxide dismutase 2)
- XDH (xanthine dehydrogenase)
